# muramoyltetrapeptide carboxypeptidase activity

Organism: Pseudomonas aeruginosa PAO1
Source: Gene Ontology annotations
Aspect: molecular function
Evidence codes: IBA biological aspect of ancestor; IEA electronic annotation

GlcNAc-MurNAc-L-alanyl-gamma-D-glutamyl-meso-diaminopimelyl-D-alanine + H2O = GlcNAc-MurNAc-L-alanyl-gamma-D-glutamyl-meso-diaminopimelate + D-alanine.

Genes annotated directly (1):
- PA5198 (LD-carboxypeptidase): enables, IEA; IBA

Identifier: GO:0106415
Parent terms: is a carboxypeptidase activity
